Organism: Danio rerio
Source: Alliance of Genome Resources disease annotations
Evidence codes: IEA electronic annotation

Associated genes (1):
- pln1 (phospholamban 1): implicated via orthology, IEA based on PLN (Hsa)

Disease: hypertrophic cardiomyopathy 18
A familial hypertrophic cardiomyopathy that has material basis in heterozygous mutation in the gene encoding phospholamban (PLN) on chromosome 6q22.1.
Identifier: DOID:0110324
Synonyms: cardiomyopathy familial hypertrophic 18; CMH18
Parent terms: is a familial hypertrophic cardiomyopathy
